# chromosomes

Organism: Homo sapiens
Source: Harmonizome dataset GeneRIF Biological Term Annotations
Set type: biological term
Association: gene-biological term associations from literature-supported statements describing functions of genes
Measurement: association by literature curation

Genes (205):
ABL1, ACTR8, ADGRL4, ADORA2A, AFG3L2, AMELY, APOE, AQP3, AR, ARG1, ATOH8, ATP7B, ATR, ATRX, AURKA, AURKB, AZF1, BAGE, BANF1, BCR, BIRC5, BLM, BRCA1, BRCA2, BRD4,
CALR, CAPN3, CBX5, CCDC26, CCNB1, CCND1, CDC6, CDK1, CDKN1C, CDKN2A, CENPA, CENPE, CENPF, CFTR, CLASP1, CLASP2, CLCN1, CLRN1, CLTA, CNGA3, CNR1, COL1A1, CRLF2, CRP, CSMD3,
CYP4V2, DCAF17, DDX11, DEK, DMD, EBNA1BP2, EDA2R, ERG, ESPL1, ESR1, ETFDH, ETV1, ETV6, EWSR1, F7, F8, FCRL3, FGFR1OP2, FLG, FOSB, GABRA2, GAK, GBA1, GHRHR, GMNN,
H2AX, HBB, HDAC1, HDAC2, HFM1, HIP1R, HLA-DRB1, HMGA2, HSD17B10, HSF1, HTT, IGF1, IGF1R, IGF2R, IL12RB1, JAK2, KAT8, KIF22, KIF2A, KIF2C, KMT2A, KNSTRN, KRAS, KRT1, LIG3,
LITAF, LMNA, MAD2L2, MAPT, MBD2, MDM2, MLH1, MLH3, MLLT10, MND1, MSL1, MSL2, MSL3, MTHFR, MTRR, MUS81, MYC, NCAPD2, NCAPD3, NCAPG, NDEL1, NEWENTRY, NF1, NIPBL, NOS3,
NPLOC4, NRIP1, OTC, PAPSS2, PDGFB, PDIA3, PIN1, PKD1L2, PKD1L3, PLK1, PLK3, PMM2, POLH, POT1, PPARG, PRAME, PROC, PROSER1, PSIP1, PSMC3IP, PTEN, PTMA, PTPA, RAD9A, RAN,
RB1, RCC1, REC8, RIF1, RNF168, RUNX1, RUNX2, SEMA3E, SEPTIN6, SERBP1, SETBP1, SLC24A5, SLC3A1, SLC6A19, SLC7A7, SLC7A9, SMC1A, SMC5, SMC6, SNAP25, SP1, SPDL1, SPECC1L, SPECC1L-ADORA2A, SRSF1,
SRSF2, SRSF3, SS18, TAOK1, TBP, TCF7L2, TERF1, TERF2, TERF2IP, TLX1, TLX3, TMPRSS2, TOP2A, TOP2B, TOP3B, TP53, TP53BP1, TREX2, TTF2, TWIST1, UBE2C, UFD1, UHRF1, VRK1, VWF,
WAPL, WASL, XIST, XRCC4, YWHAQ
